# AL589743.1

Organism: Homo sapiens
Source: miEAA, NPInter precursor

microRNAs (2):
hsa-mir-26a-1, hsa-mir-598
